Disease: acute myocardial infarction
Species: Homo sapiens
Database: Alliance of Genome Resources disease annotations
Identifier: DOID:9408
Parent terms: is a myocardial infarction
Evidence codes: IAGP association of genotype and phenotype; IEA electronic annotation; IEP expression pattern; IMP mutant phenotype

Associated genes (50):
- CACNG4 (calcium voltage-gated channel auxiliary subunit gamma 4): marker, IEP PMID:27746059
- SERPING1 (serpin family G member 1): marker, IEP PMID:26476955 | marker via orthology, IEA based on Serping1 (Rno)
- FOS (Fos proto-oncogene, AP-1 transcription factor subunit): marker via orthology, IEA based on Fos (Rno)
- RORA (RAR related orphan receptor A): marker, IEP PMID:33174051; IEP PMID:34101510
- GP6 (glycoprotein VI platelet): implicated, IAGP PMID:20227257
- PF4 (platelet factor 4): marker via orthology, IEA based on Pf4 (Rno)
- DRAM1 (DNA damage regulated autophagy modulator 1): marker via orthology, IEA based on Dram1 (Rno) | implicated, IMP PMID:30144448
- RIT2 (Ras like without CAAX 2): marker via orthology, IEA based on Rit2 (Rno)
- MIR126 (microRNA 126): marker, IEP PMID:32595526; IEP PMID:36523365
- CASP3 (caspase 3): marker via orthology, IEA based on Casp3 (Rno)
- MIR21 (microRNA 21): marker, IEP PMID:31866771; IEP PMID:32595526
- IKBKG (inhibitor of nuclear factor kappa B kinase regulatory subunit gamma): marker via orthology, IEA based on Ikbkg (Rno)
- MT-CO2 (mitochondrially encoded cytochrome c oxidase II): marker via orthology, IEA based on Mt-co2 (Rno)
- MAP1LC3A (microtubule associated protein 1 light chain 3 alpha): marker via orthology, IEA based on Map1lc3a (Rno)
- IL6 (interleukin 6): marker via orthology, IEA based on Il6 (Rno)
- IFNGR2 (interferon gamma receptor 2): implicated, IAGP PMID:29434065
- SDHB (succinate dehydrogenase complex iron sulfur subunit B): marker via orthology, IEA based on Sdhb (Rno)
- NDUFB5 (NADH:ubiquinone oxidoreductase subunit B5): marker via orthology, IEA based on Ndufb5 (Rno)
- FGD5-AS1 (FGD5 antisense RNA 1): marker, IEP PMID:33174051
- ITGAM (integrin subunit alpha M): marker, IEP PMID:21238619
- IFNG (interferon gamma): marker via orthology, IEA based on Ifng (Rno)
- MIR17 (microRNA 17): implicated via orthology, IEA based on Mir17 (Rno)
- IL10 (interleukin 10): marker via orthology, IEA based on Il10 (Rno)
- RHOA (ras homolog family member A): marker via orthology, IEA based on Rhoa (Rno)
- MIR146A (microRNA 146a): marker, IEP PMID:31866771
- IL33 (interleukin 33): marker via orthology, IEA based on Il33 (Rno)
- C3 (complement C3): marker, IEP PMID:26476955
- TBX1 (T-box transcription factor 1): marker via orthology, IEA based on Tbx1 (Rno)
- IL1B (interleukin 1 beta): marker via orthology, IEA based on Il1b (Rno)
- PF4V1 (platelet factor 4 variant 1): marker via orthology, IEA based on Pf4 (Rno)
- GATA5 (GATA binding protein 5): implicated, IAGP PMID:33684162
- GPX3 (glutathione peroxidase 3): marker, IEP PMID:28374671
- DSC2 (desmocollin 2): marker via orthology, IEA based on Dsc2 (Rno)
- PTEN (phosphatase and tensin homolog): marker, IEP PMID:32595526 | marker via orthology, IEA based on Pten (Rno)
- IL17A (interleukin 17A): marker via orthology, IEA based on Il17a (Rno)
- CASP7 (caspase 7): marker via orthology, IEA based on Casp7 (Rno)
- ZEB1 (zinc finger E-box binding homeobox 1): marker via orthology, IEA based on Zeb1 (Rno)
- SQSTM1 (sequestosome 1): marker via orthology, IEA based on Sqstm1 (Rno)
- IL4 (interleukin 4): marker via orthology, IEA based on Il4 (Rno)
- MIR223 (microRNA 223): implicated via orthology, IEA based on Mir223 (Rno)
- MIR155 (microRNA 155): marker, IEP PMID:31866771
- ARHGAP17 (Rho GTPase activating protein 17): marker via orthology, IEA based on Arhgap17 (Rno)
- H19 (H19 imprinted maternally expressed transcript): implicated via orthology, IEA based on H19 (Rno)
- GSK3B (glycogen synthase kinase 3 beta): marker via orthology, IEA based on Gsk3b (Rno)
- TNF (tumor necrosis factor): marker via orthology, IEA based on Tnf (Rno)
- KIF6 (kinesin family member 6): implicated, IAGP PMID:20044086
- PLCG1 (phospholipase C gamma 1): marker via orthology, IEA based on Plcg1 (Rno)
- PPBP (pro-platelet basic protein): marker via orthology, IEA based on Ppbp (Rno)
- BAX (BCL2 associated X, apoptosis regulator): marker via orthology, IEA based on Bax (Rno)
- IL33R (interleukin 33 receptor): marker via orthology, IEA based on Il1rl1 (Rno)
